Organism: Homo sapiens
Source: CellMarker 2.0
Tissue: Thymus
Condition: normal

Marker genes (5):
- CCN2 (cellular communication network factor 2): reported as CTGF; experiment (PMID 34659232)
- ITGA6 (integrin subunit alpha 6): reported as CD49f; experiment (PMID 34659232)
- KRT5 (keratin 5): experiment (PMID 34659232)
- KRT8 (keratin 8): experiment (PMID 34659232)
- ZBED2 (zinc finger BED-type containing 2): experiment (PMID 34659232)

Cell type: Thymic epithelial cell, Thymus
Cell Ontology: CL:0002293
Papers: Novel Combination of Surface Markers for the Reliable and Comprehensive Identification of Human Thymic Epithelial Cells by Flow Cytometry: Quantitation and Transcriptional Characterization of Thymic Stroma in a Pediatric Cohort. Frontiers in immunology 2021 (PMID 34659232)
